Organism: Homo sapiens
Source: Harmonizome dataset GO Biological Process Annotations 2015
Set type: biological process

Genes (27):
- AGR2 (anterior gradient 2, protein disulphide isomerase family member)
- AIMP2 (aminoacyl tRNA synthetase complex interacting multifunctional protein 2)
- ASCL1 (achaete-scute family bHLH transcription factor 1)
- CREB1 (cAMP responsive element binding protein 1)
- CTNNB1 (catenin beta 1)
- EYA1 (EYA transcriptional coactivator and phosphatase 1)
- FGF10 (fibroblast growth factor 10)
- FOXA1 (forkhead box A1)
- FOXA2 (forkhead box A2)
- FOXP4 (forkhead box P4)
- GATA6 (GATA binding protein 6)
- GPSM2 (G protein signaling modulator 2)
- GRHL2 (grainyhead like transcription factor 2)
- HOXA5 (homeobox A5)
- IGF1 (insulin like growth factor 1)
- INSC (INSC spindle orientation adaptor protein)
- KLF2 (KLF transcription factor 2)
- NFIB (nuclear factor I B)
- NKX2-1 (NK2 homeobox 1)
- NUMA1 (nuclear mitotic apparatus protein 1)
- NUMB (NUMB endocytic adaptor protein)
- RBPJ (recombination signal binding protein for immunoglobulin kappa J region)
- SAV1 (salvador family WW domain containing protein 1)
- SOX9 (SRY-box transcription factor 9)
- SPDEF (SAM pointed domain containing ETS transcription factor)
- THRA (thyroid hormone receptor alpha)
- THRB (thyroid hormone receptor beta)

Gene set: lung cell differentiation
The process in which relatively unspecialized cells, e.g. embryonic or regenerative cells, acquire specialized structural and/or functional features of a mature cell found in the lung. Differentiation includes the processes involved in commitment of a cell to a specific fate. (Gene Ontology, GO_0060479)
Link: http://amigo.geneontology.org/amigo/term/GO:0060479
